Organism: Macaca mulatta
Source: Gene Ontology annotations
Aspect: molecular function
Evidence codes: IEA electronic annotation

Genes annotated directly (3):
- DNAJA1 (DnaJ heat shock protein family (Hsp40) member A1): enables, IEA
- HSPA8 (heat shock protein family A (Hsp70) member 8): enables, IEA
- PINK1 (PTEN induced kinase 1): enables, IEA

GO term: C3HC4-type RING finger domain binding
Binding to a C3HC4-type zinc finger domain of a protein. The C3HC4-type zinc finger is a variant of RING finger, is a cysteine-rich domain of 40 to 60 residues that coordinates two zinc ions, and has the consensus sequence: C-X2-C-X(9-39)-C-X(1-3)-H-X(2-3)-C-X2-C-X(4-48)-C-X2-C, where X is any amino acid. Many proteins containing a C3HC4-type RING finger play a key role in the ubiquitination pathway.
Identifier: GO:0055131
Parent terms: is a protein domain specific binding
